Set: urogenital
Species: Homo sapiens
Database: Harmonizome dataset GeneRIF Biological Term Annotations
Set type: biological term
Association: gene-biological term associations from literature-supported statements describing functions of genes
Measurement: association by literature curation

Genes (20):
APAF1, CDH1, CDH2, CEACAM5, CGA, CXCL9, EFNB2, EPHB4, G6PC3, HNF1B, KIT, NRAS, PAX2, POU5F1, TERT, TLR2, TLR4, TP53, TP63, XAF1
